TG(18:0/20:3n6/20:2n6)
Homo sapiens, Harmonizome dataset HMDB Metabolites of Enzymes

Link: http://www.hmdb.ca/metabolites/HMDB45168
Set type: metabolite
Association: protein-metabolite associations by manual literature curation
Measurement: association by literature curation

Genes (34):
- LIPA (lipase A, lysosomal acid type)
- MOGAT3 (monoacylglycerol O-acyltransferase 3)
- LIPE (lipase E, hormone sensitive type)
- LIPG (lipase G, endothelial type)
- PNLIPRP1 (pancreatic lipase related protein 1)
- APOA5 (apolipoprotein A5)
- APOE (apolipoprotein E)
- LIPF (lipase F, gastric type)
- APOA1 (apolipoprotein A1)
- PLB1 (phospholipase B1)
- CPT1A (carnitine palmitoyltransferase 1A)
- CPT1B (carnitine palmitoyltransferase 1B)
- CES1 (carboxylesterase 1)
- MTTP (microsomal triglyceride transfer protein)
- CPT2 (carnitine palmitoyltransferase 2)
- LPL (lipoprotein lipase)
- PNLIP (pancreatic lipase)
- CEL (carboxyl ester lipase)
- APOB (apolipoprotein B)
- APOA4 (apolipoprotein A4)
- DGAT2 (diacylglycerol O-acyltransferase 2)
- MOGAT2 (monoacylglycerol O-acyltransferase 2)
- PNPLA3 (patatin like domain 3, 1-acylglycerol-3-phosphate O-acyltransferase)
- PNPLA4 (patatin like domain 4, phospholipase and triacylglycerol lipase)
- DGAT1 (diacylglycerol O-acyltransferase 1)
- CD36 (CD36 molecule (CD36 blood group))
- CETP (cholesteryl ester transfer protein)
- APOC3 (apolipoprotein C3)
- MGLL (monoglyceride lipase)
- MOGAT1 (monoacylglycerol O-acyltransferase 1)
- SLC27A1 (solute carrier family 27 member 1)
- LIPC (lipase C, hepatic type)
- PNLIPRP2 (pancreatic lipase related protein 2 (gene/pseudogene))
- P4HB (prolyl 4-hydroxylase subunit beta)
